high-density lipoprotein particle binding
Canis lupus familiaris, Gene Ontology annotations

Binding to high-density lipoprotein particle, a lipoprotein particle with a high density (typically 1.063-1.21 g/ml) and a diameter of 5-10 nm that contains APOAs and may contain APOCs and APOE.

Identifier: GO:0008035
Synonyms: HDL binding
Parent terms: is a lipoprotein particle binding
Aspect: molecular function
Evidence codes: IBA biological aspect of ancestor; IEA electronic annotation

Genes annotated directly (3):
- APOA2 (apolipoprotein A2): enables, IBA; IEA
- CD36 (CD36 molecule): enables, IEA
- APOA1 (apolipoprotein A1): enables, IEA
